CSF1R (colony stimulating factor 1 receptor)
Homo sapiens, KEA3, HIPPIE library

Content: binding partners from HIPPIE

Interacting proteins (44):
YES1, KIT, FYN, PAN2, CSF1R, HSP90AB1, PIK3CG, SRC, PIK3R2, GRAP2, SH3GL1, INPPL1, PDGFB, FOS, PIK3R1, EPN1, SHC1, CTDSP2, RNF41, CTDSP1, SH3GLB2, FGF1, RASA1, SH3GLB1, PIK3CB,
CBL, IL34, LYN, PTPN1, SOS1, SOCS1, PKM, ITGAV, CSF1, PIK3CA, EGF, SOCS3, STAP2, GRB2, HSP90AA1, THOC5, INPP5D, NEDD4, BCAR1
